Protein localization
Homo sapiens, Harmonizome dataset Reactome Pathways 2024

Any process in which a protein is transported to, or maintained in, a specific location. (Gene Ontology, GO_0008104)

Link: https://reactome.org/PathwayBrowser/#/R-HSA-9609507
Set type: pathway
Association: protein-pathway associations from curated pathways
Measurement: association by literature curation

Genes (164):
ABCD1 ABCD2 ABCD3 ACAA1 ACBD5 ACO2 ACOT2 ACOT4 ACOT8 ACOX1 ACOX2 ACOX3 AGPS AGXT ALDH3A2 AMACR APP ATAD1 ATP5F1A ATP5F1B ATP5MC1 BAAT BAG6 BCS1L CAMLG
CAT CHCHD10 CHCHD2 CHCHD3 CHCHD4 CHCHD5 CHCHD7 CMC2 CMC4 COA4 COA6 COQ2 COX17 COX19 CRAT CROT CS CYB5A CYC1 DAO DDO DECR2 DHRS4 DLD DNAJC19
ECH1 ECI2 EHHADH EMD EPHX2 FIS1 FXN GDAP1 GET1 GET3 GET4 GFER GNPAT GRPEL1 GRPEL2 GSTK1 HACL1 HAO1 HAO2 HMGCL HMOX1 HSCB HSD17B4 HSPA9 HSPD1
IDE IDH1 IDH3G LONP2 MLYCD MPV17 MTX1 MTX2 NDUFB8 NOS2 NUDT19 NUDT7 OTC OTOF PAM16 PAOX PECR PEX1 PEX10 PEX11B PEX12 PEX13 PEX14 PEX16 PEX19
PEX2 PEX26 PEX3 PEX5 PEX6 PEX7 PHYH PIPOX PITRM1 PMPCA PMPCB PRNP PXMP2 PXMP4 RPS27A SAMM50 SCP2 SEC61B SEC61G SERP1 SGTA SLC25A12 SLC25A13 SLC25A17 SLC25A4
SLC25A6 SLC27A2 STX1A STX5 TAFAZZIN TIMM10 TIMM10B TIMM13 TIMM17A TIMM17B TIMM21 TIMM22 TIMM23 TIMM44 TIMM50 TIMM8A TIMM8B TIMM9 TOMM20 TOMM22 TOMM40 TOMM5 TOMM6 TOMM7 TOMM70
TYSND1 UBA52 UBB UBC UBE2D1 UBE2D2 UBE2D3 UBE2J2 UBL4A USP9X VAMP2 VAPA VDAC1 ZFAND6
